# arthrogryposis multiplex congenita 1, neurogenic, with myelin defect

Organism: Homo sapiens
Source: GenCC gene-disease validity submissions

Genes (1):
- LGI4 (leucine rich repeat LGI family member 4): strong (autosomal recessive, Labcorp Genetics (formerly Invitae)) PMID:18974846 PMID:21068328; strong (autosomal recessive, G2P) PMID:28318499; strong (autosomal recessive, PanelApp Australia) PMID:28318499 PMID:34288120

Identifier: MONDO:0060486
